microRNA set: superior olivary nucleus maturation (GO:0021722)
Species: Mus musculus
Database: miEAA, GO Annotations indirect mature

microRNAs (1):
mmu-miR-345-3p
